# VDR-23849224-CD4+-HUMAN

Organism: Homo sapiens
Source: Harmonizome dataset ChEA Transcription Factor Binding Site Profiles
Set type: transcription factor binding site profile
Association: gene-transcription factor binding site profile associations from low-throughput or high-throughput transcription factor functional studies
Measurement: association by data aggregation

Genes (2201):
AAAS, AAGAB, AAR2, AARS1, AASDH, AASDHPPT, AATF, ABCA11P, ABCA17P, ABCA5, ABCA7, ABCB8, ABCD2, ABCF2, ABHD17A, ABHD18, ABHD5, ABI1, ABLIM1, ABRAXAS1, ABT1, ACAD11, ACADS, ACADSB, ACAT1,
ACBD4, ACO2, ACOX3, ACP2, ACTR10, ACTR2, ACTR3, ACTR5, ACTR6, ACTR8, ACVR1B, ACYP2, ADAM17, ADAT2, ADCK5, ADD1, ADK, ADNP2, ADPGK, ADPRS, ADSL, ADSS2, AFF1, AFF4, AFG2A,
AFG2B, AFG3L2, AFTPH, AGFG1, AHCYL1, AHSA1, AIMP1, AIRIM, AKAP8, AKIRIN2, AKR1A1, ALAD, ALG10, ALG10B, ALG13, ALG5, ALKBH2, ALKBH3, ALS2, AMD1, AMDHD2, AMZ2, ANAPC1, ANAPC10, ANAPC2,
ANAPC7, ANGEL2, ANKRA2, ANKRD37, ANKRD39, ANKRD46, ANKS1A, ANP32E, ANTXR2, ANXA2P2, ANXA2R, AP1G1, AP1S2, AP2A2, AP2B1, AP3B1, AP3M2, AP3S1, AP3S2, AP4M1, AP5S1, APBB3, APH1A, APOBR, AQR,
ARAP1, ARF4, ARHGAP15, ARHGDIA, ARID5A, ARIH2OS, ARK2N, ARL17A, ARL17B, ARL6IP5, ARL6IP6, ARL8B, ARMC1, ARMH3, ARPC2, ARPC3, ARPC4, ARRDC2, ASAH1, ASCC3, ASNSD1, ATF1, ATF2, ATF4, ATG101,
ATG16L1, ATG2B, ATG4B, ATG5, ATG9A, ATL2, ATN1, ATOSA, ATP5F1E, ATP5ME, ATP5MF, ATP5MG, ATP5MJ, ATP6V0D1, ATP6V1B2, ATP6V1C1, ATP6V1D, ATP6V1F, ATP6V1G1, ATP6V1H, ATP7A, ATP9B, ATR, ATRX, ATXN3,
AUH, AUP1, AURKAIP1, B3GLCT, B4GALT3, B9D1, BACC1, BACH2, BAG4, BAG6, BBIP1, BBS1, BBS12, BCAS2, BCKDHB, BCL7B, BCL9, BCLAF1, BCS1L, BDH2, BECN1, BET1, BICDL3P, BKGD, BLCAP,
BLOC1S4, BLOC1S5, BLTP2, BLZF1, BMS1, BNIP1, BNIP3L, BOLA1, BPGM, BPNT1, BRF2, BRIX1, BRMS1L, BRPF3, BRWD3, BSCL2, BTG1, BTRC, BUD13, BUD31, BZW1, BZW2, C10orf88, C12orf60, C16orf54,
C17orf75, C18ORF21, C19orf48P, C19orf53, C1GALT1, C1orf35, C1orf56, C1QBP, C2CD5, C3orf38, C4orf33, C6orf120, C6orf62, C6orf89, C8G, C8orf33, CAB39, CAB39L, CABIN1, CABYR, CACTIN, CALM2, CALM3, CALU, CAMK2D,
CAMKMT, CAND1, CAPRIN1, CAPZA2, CASC3, CASP3, CASP6, CATSPERD, CBLL1, CBR4, CBY1, CCAR2, CCDC117, CCDC124, CCDC134, CCDC138, CCDC142, CCDC174, CCDC25, CCDC47, CCDC66, CCDC7, CCDC77, CCDC85B, CCDC86,
CCDC97, CCNA2, CCNC, CCNK, CCNL1, CCNL2, CCNT1, CCNT2, CCPG1, CCT4, CCT6B, CCT7, CCT8, CD274, CD320, CD6, CD68, CD69, CDAN1, CDC123, CDC16, CDC27, CDC37L1, CDC42, CDC45,
CDC5L, CDC73, CDCA2, CDCA3, CDIPT, CDK10, CDK11A, CDK12, CDK13, CDK17, CDK5, CDK5RAP1, CDK5RAP2, CDK5RAP3, CDK7, CDKN2D, CDON, CDV3, CENPA, CENPL, CENPU, CEP120, CEP170, CEP19, CEP192,
CEP290, CEP350, CEP44, CEP63, CEP85, CEP95, CETN3, CFAP36, CFAP410, CFAP70, CFDP1, CHAC2, CHAF1B, CHCHD5, CHD1L, CHD2, CHD6, CHIC2, CHMP1B, CHMP4B, CHMP5, CHMP7, CHP1, CHPF2, CIAO2B,
CIAO3, CILK1, CIPC, CIRBP, CIRSR, CISD2, CKAP2, CKLF, CKS1B, CLDND1, CLEC16A, CLEC2B, CLIP4, CLK1, CLK3, CLN3, CLN5, CLPP, CLPTM1, CLTA, CLTC, CMC2, CMPK2, CMTR1, CNEP1R1,
CNIH1, CNOT10, CNOT11, CNOT6, CNOT6L, CNPY3, CNPY4, COA1, COA6, COG2, COIL, COMMD6, COMMD7, COMTD1, COPA, COPB1, COPS2, COPS3, COPS4, COPS5, COPS7B, COQ10B, COQ2, COQ4, COQ8B,
COQ9, CORO7, COX16, COX20, COX5B, COX6C, COX7A2, COX7B, CPEB2, CPEB4, CPLANE2, CPPED1, CPSF1, CRADD, CRBN, CREBL2, CRELD1, CREM, CRIP1, CRKL, CRLF3, CRY1, CSDE1, CSNK1A1, CSNK1D,
CSPP1, CSRP1, CSTF1, CSTF2T, CSTF3, CSTPP1, CTCF, CTDSPL2, CTU2, CUEDC2, CUL7, CUL9, CUTA, CWC25, CWC27, CWF19L2, CXorf58, CYC1, CYCS, CYRIB, DAPP1, DBI, DBIL5P, DCAF1, DCAF10,
DCAF13, DCAF5, DCAF6, DCAF7, DCDC1, DCLRE1B, DCP1A, DCPS, DCTPP1, DDIT3, DDRGK1, DDTL, DDX1, DDX12P, DDX18, DDX19A, DDX20, DDX28, DDX31, DDX39A, DDX41, DDX47, DDX50, DDX55, DDX60L,
DEF6, DERL1, DESI1, DET1, DGAT1, DGUOK, DHDDS, DHRS1, DHX36, DHX40, DHX8, DIAPH1, DMAC1, DMAC2, DMAP1, DNAH7, DNAI7, DNAJA1, DNAJA3, DNAJB1, DNAJB14, DNAJB4, DNAJB9, DNAJC16, DNAJC2,
DNAJC21, DNAJC25-GNG10, DNM1L, DNPEP, DNPH1, DNTTIP2, DOHH, DOK2, DOLK, DORIP1, DPH1, DPH3, DPM3, DPP8, DPY19L4, DPYSL2, DRAP1, DRC10, DRG1, DRG2, DSTYK, DTWD1, DUS2, DUSP1, DUSP11,
DUSP2, DUSP5P1, DUX4, DVL2, DYNC1LI2, DYNC2I1, DYNC2I2, DYNLRB2, DYNLT1, DYNLT4, DYRK1B, DZANK1, EAPP, EBAG9, ECD, ECH1, EDC4, EED, EEF1B2, EEPD1, EFCAB7, EFR3A, EFTUD2, EIF1AD, EIF1B,
EIF2A, EIF2S1, EIF2S2, EIF3B, EIF3E, EIF3F, EIF3G, EIF3H, EIF4A1, EIF4A2, EIF4B, EIF4EBP3, EIF4G2, EIF5A2, EIPR1, ELL, ELL3, ELP2, ELP3, ELP5, ELP6, EMC3, EMC4, EMG1, ENDOG,
ENOSF1, ENPP2, EP400, EPC1, EPCIP-AS1, EPM2AIP1, EPN1, EPRS1, EPSTI1, ERAL1, ERCC5, ERCC6L2-AS1, ERGIC2, ERMN, ERN1, ESCO1, ESS2, ESYT2, ETFDH, EVI5L, EXOC7, EXOC8, EXOSC5, EXOSC9, EXT1,
EYA3, FAM117B, FAM133B, FAM13A, FAM167A, FAM168A, FAM209A, FAM216A, FAM227B, FAM50B, FAM53C, FAM66B, FAM76B, FANCD2, FANCM, FARSA, FARSB, FASTK, FASTKD2, FASTKD4, FBXL19-AS1, FBXL3, FBXL9P, FBXO22, FBXO31,
FBXO32, FBXO38, FBXO45, FBXO8, FBXW9, FCHO1, FECH, FEM1A, FEM1B, FGF9, FICD, FIRRM, FKBP1A, FKBP7, FLCN, FLJ36000, FLJ36777, FLT3LG, FMC1, FNBP4, FNTB, FOSB, FOXK2, FOXN2, FRA10AC1,
FRG1, FRS3, FUS, FYRD1, G3BP1, GABPA, GABPB1, GABPB2, GADD45B, GALK2, GAR1, GARS1, GART, GAS5, GATB, GBA1, GCA, GCC2, GDI1, GEMIN4, GEMIN6, GET3, GFM1, GFOD2, GFPT1,
GGNBP2, GIMAP5, GIN1, GINS4, GK, GLIPR1, GLOD4, GLT8D1, GMCL1, GNB2, GNG2, GOLGA4, GOLGA5, GOLGA7, GOLGB1, GOLM2, GOSR2, GPAM, GPANK1, GPATCH2, GPD1L, GPKOW, GPN1, GPR108, GPR132,
GPR137, GPR19, GRK2, GRWD1, GSK3A, GSTO2, GTF2B, GTF2F1, GTF2F2, GTF2H3, GTF3C3, GTPBP10, GUSBP1, H1-2, H1-4, H2AC15, H2AC18, H2AC20, H2AC21, H2AC6, H2AC8, H2AJ, H2AX, H2BC11, H2BC14,
H2BC15, H2BC17, H2BC26, H2BC5, H2BC7, H2BC8, H2BC9, H3-3B, H3C1, H3C10, H3C3, H4C11, H4C12, H4C2, H4C3, H4C4, H4C6, HADH, HADHB, HAT1, HAUS2, HAVCR2, HAX1, HBS1L, HCFC1,
HCG11, HCN3, HCP5, HDAC2, HEATR5B, HECA, HELZ, HEMK1, HEMK2, HERC1, HERC5, HERPUD1, HIF1AN, HIGD2A, HIRA, HIRIP3, HLA-B, HLA-DMB, HLA-E, HM13, HMCES, HMGA1, HMGB2, HMGN4, HMGXB4,
HMOX2, HNRNPA1, HNRNPA1L2, HNRNPA2B1, HNRNPC, HNRNPH1, HNRNPH3, HNRNPUL1, HOOK2, HPF1, HPS5, HROB, HS1BP3, HSCB, HSD17B11, HSP90AB1, HSPA13, HSPA14, HSPA4, HSPA9, HSPE1, HSPH1, HTT, HYCC1, HYPK,
IBA57, ICAM2, ICE1, ICE2, ICOS, IER2, IER5, IFRD2, IFT122, IFT172, IFT20, IFT46, IFT56, IFT57, IGHMBP2, IKBKB, IL21R, IL2RG, IL6R, ILK, IMMT, IMP4, IMPDH2, ING1, ING3,
INKA1, INO80B, INO80C, INO80D, INTS10, INTS12, INTS4, INTS5, INTS8, IPO13, IPO4, IQCN, IRAG2, IREB2, IRF9, IRS2, ISG20, ISY1, ITGAL, ITSN2, IVNS1ABP, IWS1, IZUMO4, JMJD1C, JMJD4,
JMJD8, JOSD1, JPT1, JPX, JRK, JUN, JUND, KANSL2, KANSL3, KARS1, KAT5, KAT7, KBTBD4, KCTD2, KCTD5, KDM1A, KDM1B, KDM3A, KDM3B, KDM4A, KDM5C, KDM7A, KDM8, KHK, KHNYN,
KHSRP, KIAA0232, KIAA1143, KIF13B, KIF18A, KIF1C, KIF22, KIFC1, KLC2, KLC4, KLF12, KLF3, KLHL20, KLHL28, KNL1, KPNA3, KPNA5, KPNA6, KPTN, KRR1, KXD1, LAMP1, LANCL1, LAP3, LAX1,
LBH, LDLR, LEPROTL1, LETMD1, LGTN, LIAS, LIAT1, LIMD2, LINC01465, LINS1, LIPT1, LMAN2, LMBRD1, LNPK, LOC100128164, LOC100130987, LOC148413, LOC151174, LOC153684, LOC283922, LOC652276, LOC728392, LOC93622, LOH12CR2, LRIF1,
LRPAP1, LRRC23, LRRC41, LRRC47, LSG1, LSM10, LSM4, LTN1, LUC7L2, LUC7L3, LY9, LYRM4, LYRM7, LYSMD1, MAEA, MAGOHB, MAP1LC3B, MAP2K1, MAP9, MAPDA, MAPK14, MAPK1IP1L, MAPKAPK5, MAPKBP1, MAT2A,
MATCAP2, MAU2, MAX, MBD2, MBD5, MBTPS2, MCFD2, MCL1, MCM3, MCM4, MCM9, MCOLN1, MDC1, MDH1, MDM2, MDM4, MDP1, MEA1, MED1, MED11, MED15, MED16, MED20, MED23, MED25,
MED27, MED28, MED29, MED30, MED31, MED4, MED6, MEF2D, METAP1, METTL1, METTL13, METTL16, METTL18, METTL23, METTL25, METTL3, MEX3C, MFAP1, MFSD11, MFSD12, MFSD6, MGAT2, MGME1, MIB2, MICOS10,
MICOS13, MICU2, MINDY2, MIPEP, MIR1281, MIR150, MIR1538, MIR632, MIR639, MIR663A, MIR766, MIR92B, MKKS, MKRN2, MLH1, MLH3, MLLT11, MMACHC, MMADHC, MNT, MOAP1, MOGS, MORC3, MPLKIP, MPPE1,
MRFAP1L1, MRPL10, MRPL12, MRPL13, MRPL16, MRPL19, MRPL24, MRPL27, MRPL3, MRPL30, MRPL34, MRPL35, MRPL38, MRPL40, MRPL44, MRPL48, MRPL51, MRPL52, MRPL53, MRPL54, MRPL58, MRPS10, MRPS11, MRPS14, MRPS18C,
MRPS21, MRPS23, MRPS25, MRPS28, MRPS31, MRPS33, MRTO4, MSMO1, MTAP, MTDH, MTERF4, MTF2, MTFP1, MTFR2, MTHFS, MTIF2, MTIF3, MTMR9, MTRF1, MTX2, MUS81, MYCBP2, MYG1, MYH9, MYL12A,
MYO9B, MZT2A, N4BP2, NAA15, NAA16, NAA35, NAA60, NAA80, NABP1, NACA, NAF1, NAGK, NAGPA, NAP1L1, NARF, NARS1, NASP, NAT10, NBR1, NCAPD2, NCAPG, NCAPG2, NCAPH2, NCBP3, NCKAP1,
NCKIPSD, NCLN, NCOA4, NDC1, NDEL1, NDRG1, NDUFA11, NDUFA12, NDUFA13, NDUFA6, NDUFA9, NDUFAB1, NDUFAF1, NDUFB1, NDUFB3, NDUFB5, NDUFB6, NDUFB7, NDUFS7, NECAP1, NECAP2, NEDD8, NEDD9, NEK1, NEK10,
NELFA, NEURL4, NFE2L1, NFKB2, NFKBIA, NFKBIE, NFX1, NFXL1, NFYC, NHLRC3, NIFK, NIPBL, NKAPD1, NKAPP1, NKIRAS1, NKIRAS2, NLE1, NME1, NMI, NMT1, NOA1, NOC3L, NOC4L, NOCT, NOL10,
NOL11, NOL12, NOL7, NOL8, NOLC1, NOP10, NOP14, NOP2, NOP53, NOP58, NOSIP, NOTCH2, NPC1, NPM1, NPRL2, NR1H2, NR3C2, NR4A1, NR4A2, NRAS, NRBP1, NSA2, NSL1, NSUN2, NSUN3,
NSUN5P2, NSUN6, NTAQ1, NUDCD1, NUDCD2, NUDT18, NUDT9, NUF2, NUFIP2, NUP107, NUP133, NUP155, NUP35, NUP42, NUP43, NUP54, NUP58, NUP85, NVL, OCIAD2, ODC1, OR1F2P, ORC2, ORMDL3, OS9,
OST4, OSTC, OTUD3, OTUD6B, OXCT1, OXNAD1, P2RY10, PABIR1, PABIR3, PABPC1, PABPC1L, PAF1, PAFAH2, PAICS, PAIP2B, PAK1IP1, PAN3, PAPSS1, PAQR3, PARK7, PARL, PARP10, PARP11, PARP2, PARP3,
PARPBP, PASK, PBX4, PBXIP1, PCBP2, PCCB, PCF11, PCGF1, PCID2, PCMTD1, PCNX4, PDCD2, PDCD6, PDE12, PDE6D, PDK3, PDLIM5, PDS5A, PDXDC2P-NPIPB14P, PELI1, PEMT, PES1, PET117, PEX11B, PEX12,
PEX26, PEX3, PEX39, PEX7, PFAS, PFDN2, PFDN5, PFDN6, PFN1, PGAP2, PGAP3, PGBD4, PGK1, PGM2, PGP, PHC3, PHLPP1, PHYKPL, PIBF1, PIGB, PIGG, PIGM, PIGU, PIGV, PIH1D2,
PIK3R2, PIM3, PINX1, PISD, PKN2, PLEK2, PLGRKT, PLK3, PLK4, PMEPA1, PMPCB, PMS1, PMVK, PNISR, PNN, PNO1, PNPLA8, PNPO, POC1B, POGLUT1, POLD1, POLG2, POLQ, POLR1C, POLR1F,
POLR1H, POLR1HASP, POLR2A, POLR2C, POLR2E, POLR2J, POLR2J3, POLR2M, POLR3B, POLR3E, POLR3H, POP1, POP4, POP5, POU2F1, PPAN-P2RY11, PPARD, PPCDC, PPCS, PPIB, PPIF, PPIH, PPIL1, PPIL4, PPIL6,
PPM1G, PPM1K, PPP1CB, PPP1R10, PPP1R11, PPP1R15A, PPP1R15B, PPP1R35, PPP1R7, PPP1R8, PPP2CA, PPP4R3A, PPP6C, PPTC7, PPWD1, PRAF2, PRCC, PRDM10, PRDM10-DT, PRDM8, PREB, PRKAB2, PRKAG1, PRKCSH, PRMT3,
PRMT5, PRORP, PRPF18, PRPF6, PRPF8, PRPSAP1, PRR11, PRR14, PRR14L, PRR19, PRR29, PRRC2C, PSD4, PSEN1, PSMA1, PSMA5, PSMA6, PSMB10, PSMB4, PSMB5, PSMB6, PSMB7, PSMC2, PSMC4, PSMC6,
PSMD1, PSMD11, PSMD12, PSMD13, PSMD5, PSMD6, PSMD8, PSMD9, PSME3, PSMG1, PSMG2, PSPC1, PTCD3, PTDSS1, PTEN, PTGER4, PTMA, PTPA, PTPN22, PTPN4, PTRHD1, PUS7L, PYGO2, PYM1, QTRT2,
R3HDM1, RAB18, RAB1A, RAB1B, RAB29, RAB6A, RAB8A, RABEP1, RABEPK, RABGEF1, RABGGTB, RABL2B, RABL3, RAC2, RACGAP1, RAD1, RAD17, RAD23A, RAD51, RAD51AP1, RAD51C, RAD54L, RAD9B, RAF1, RALBP1,
RALGAPA1, RANBP1, RANBP2, RANBP6, RANBP9, RANGAP1, RAPGEF6, RASA4CP, RB1CC1, RBIS, RBL1, RBL2, RBM12B, RBM15B, RBM22, RBM25, RBM27, RBM28, RBM34, RBM39, RBM4, RBM42, RBM45, RBM48, RBM6,
RBM8A, RBMX, RBSN, RBX1, RCC1, REL, RELCH, RELL1, RELT, RETREG2, REXO1L2P, RFC2, RFFL, RFT1, RFX3, RFXANK, RGL1, RGL2, RGPD5, RGPD8, RGS14, RIBC1, RIF1, RINT1, RIPOR2,
RLF, RLIM, RMC1, RMI1, RMND5A, RMRP, RNASEH1, RNASEK, RNF10, RNF123, RNF125, RNF138, RNF139, RNF216, RNF38, RNF41, RNF6, RNF7, RNPS1, RNU11, RNU4ATAC, RP2, RPF1, RPIA, RPL10,
RPL10A, RPL13, RPL13A, RPL19, RPL21P28, RPL22L1, RPL23, RPL23A, RPL24, RPL26, RPL26L1, RPL27, RPL29, RPL3, RPL31, RPL32, RPL35A, RPL36, RPL36AL, RPL37, RPL37A, RPL38, RPL39L, RPL41, RPL5,
RPL7A, RPL7L1, RPLP0, RPLP2, RPP14, RPP25L, RPP40, RPPH1, RPRD2, RPS11, RPS14, RPS15, RPS19, RPS19BP1, RPS20, RPS21, RPS23, RPS26, RPS27, RPS27A, RPS3A, RPS5, RPS6, RPS6KA5, RPS6KB2,
RPS7, RPS9, RPUSD2, RRAGA, RRM2B, RRP15, RRP8, RRS1, RSAD1, RSBN1, RSF1, RSL24D1, RSPH14, RSRC1, RSRP1, RTCA, RTEL1, RTN3, RTRAF, RTTN, RUFY3, RUNX3, RUVBL1, RUVBL2, RWDD1,
RWDD3, RXRB, S100A13, S100PBP, SACM1L, SAMM50, SAR1B, SARAF, SARNP, SART1, SAYSD1, SBDSP1, SCAF11, SCAMP1, SCAMP2, SCAND1, SCAND2P, SCARNA2, SCFD1, SCLY, SCML4, SCP2, SCYL3, SDCBP, SDF2,
SEC13, SEC22B, SEC22C, SEC23IP, SEC31A, SEC61B, SECISBP2L, SEL1L, SELENOH, SEMA4B, SENP2, SEPTIN7P2, SERBP1, SERINC3, SERP1, SERTAD1, SERTAD2, SETD7, SF3A1, SF3A3, SF3B3, SF3B5, SF3B6, SFI1, SFPQ,
SFSWAP, SFT2D3, SFXN3, SGF29, SGO2, SH2B1, SH2B3, SH2D2A, SH3BP5L, SH3GLB1, SHF, SHLD1, SIKE1, SIRT1, SIRT2, SIRT4, SIRT5, SIRT6, SLAIN2, SLC10A7, SLC20A1, SLC25A16, SLC25A17, SLC25A3, SLC25A32,
SLC25A39, SLC25A40, SLC25A44, SLC25A45, SLC25A46, SLC25A51, SLC25A53, SLC2A3, SLC30A5, SLC33A1, SLC33A2, SLC35A5, SLC35B2, SLC35D4, SLC35F5, SLC35H1, SLC38A2, SLC39A10, SLC39A13, SLC39A3, SLC39A8, SLC39A9, SLC3A2, SLC60A2, SLC66A1,
SLC68A1, SLC7A6, SLC7A6OS, SLFN11, SLIRP-OT1, SLTM, SLX1A, SMARCA2, SMARCA5, SMARCAD1, SMARCC1, SMARCD2, SMC2, SMCHD1, SMG8, SMIM14, SMIM7, SMNDC1, SMPD1, SNAPC2, SNAPC5, SNHG11, SNHG15, SNHG20, SNHG32,
SNHG5, SNHG6, SNHG7, SNHG8, SNHG9, SNORA56, SNORD104, SNORD12C, SNORD139, SNORD42B, SNORD52, SNORD54, SNRNP27, SNRNP35, SNRNP70, SNRPB, SNRPB2, SNRPD1, SNRPD3, SNRPE, SNRPF, SNRPG, SNU13, SNUPN, SNX1,
SNX11, SNX12, SNX14, SNX18, SNX5, SNX8, SP110, SP2, SPAG1, SPAG16, SPAG4, SPAG5, SPAG7, SPATA2, SPATA24, SPCS3, SPECC1L, SPG11, SPHK2, SPICE1, SPOP, SPRYD4, SPTLC1, SPTY2D1, SRD5A3,
SREBF1, SREBF2, SREK1IP1, SRP72, SRP9, SRPRA, SRRD, SRRM1, SRRM2, SRSF11, SRSF2, SRSF3, SRSF5, SRSF6, SRSF7, SSB, SSBP1, SSU72, ST13, STAG3, STAM, STAM2, STAMBP, STAP1, STARD7,
STAT1, STAT6, STIM2, STK11, STOML1, STOML2, STRADA, STRIP1, STX16, STXBP3, STXBP4, SUB1, SUCLG1, SUDS3, SUFU, SUGCT, SUGT1, SUMF2, SUMO1, SUPT3H, SUPT4H1, SUPT5H, SUPV3L1, SWSAP1, SYAP1,
SYCE2, SYCE3, SYF2, SYMPK, SYS1, SYT11, SYTL3, SZRD1, TACC3, TACO1, TAF11, TAF15, TAF2, TAF9, TANGO6, TAP1, TAPBP, TARBP2, TARS2, TBC1D17, TBC1D19, TBC1D20, TBC1D25, TBC1D3, TBCB,
TBCC, TBL2, TBL3, TBP, TBPL1, TCERG1, TCP1, TCP11L2, TCTN3, TDP1, TECPR2, TEDC1, TEFM, TERC, TET2, TFPT, TFRC, TGOLN2, THAP2, THAP7, THAP8, THAP9, THEM6, THNSL1, THOC1,
THOC3, THSD1P1, THUMPD1, THYN1, TIA1, TIGAR, TIGD1, TIGD4, TIMM10, TIMM17A, TIMM17B, TIMM21, TIMM22, TIMM9, TINF2, TIPARP, TIPIN, TLE3, TLE4, TLNRD1, TLR6, TM2D1, TM2D3, TM7SF3, TM9SF1,
TMA16, TMA7, TMBIM1, TMBIM6, TMCO1, TMED1, TMED10, TMED5, TMED7, TMEM101, TMEM102, TMEM106B, TMEM106C, TMEM116, TMEM128, TMEM131, TMEM134, TMEM140, TMEM14B, TMEM150A, TMEM156, TMEM167B, TMEM168, TMEM169, TMEM170A,
TMEM175, TMEM18, TMEM184C, TMEM192, TMEM208, TMEM222, TMEM223, TMEM230, TMEM245, TMEM254, TMEM39A, TMEM41A, TMEM67, TMEM68, TMEM69, TMEM71, TMPO, TMUB2, TMX1, TMX2, TMX3, TNFRSF10A, TNFSF10, TNFSF8, TNIP2,
TNPO2, TNPO3, TNRC6B, TOB2, TOLLIP, TOMM20, TOMM6, TOMM70, TOP3B, TOPBP1, TOR2A, TOX, TOX4, TP53, TP53BP1, TPGS1, TPR, TPRKB, TRAM1, TRAPPC12, TRAPPC13, TRAPPC2B, TRAPPC4, TRAPPC8, TRDMT1,
TRIAP1, TRIM38, TRIM39, TRIM4, TRIM41, TRIM52, TRIP11, TRIP13, TRIP4, TRIR, TRMO, TRMT1, TRMT10C, TRMT11, TRMT13, TRMT1L, TRMT61B, TRNAU1AP, TRNT1, TRPC4AP, TRPM7, TRPV2, TRUB1, TRUB2, TSC1,
TSEN34, TSFM, TSHZ1, TSLIG1, TSLIG3B, TSLIG3C, TSN, TSNAX, TSPOAP1, TSPYL1, TSPYL2, TSPYL4, TTC14, TTC32, TTC33, TTC4, TTC5, TTI2, TTLL4, TUBA1A, TUBB4B, TUBD1, TUFM, TUT1, TVP23B,
TXN2, TXNDC11, TYW2, TYW3, TYW5, U2AF2, U2SURP, UBA52, UBAC2, UBB, UBC, UBE2A, UBE2D4, UBE2G1, UBE2J2, UBE2L3, UBE2W, UBE2Z, UBE3B, UBL7, UBQLN1, UBR2, UBR7, UBXN2B, UBXN4,
UBXN8, UCHL5, UFL1, ULK4, UNC45A, UPF2, UQCC1, UQCRC2, UQCRQ, URM1, USE1, USO1, USP1, USP19, USP21, USP30, USP36, USP42, USPL1, UTP23, UTP25, UTP3, UVSSA, VAMP1, VAMP4,
VAPA, VCPIP1, VCPKMT, VDAC2, VIM, VIPAS39, VMA22, VPS11, VPS13A, VPS13B, VPS13C, VPS13D, VPS25, VPS29, VPS37B, VPS4A, VPS4B, VPS52, VPS72, VPS9D1, VRK2, VSIR, VTA1, VTI1B, VTRNA1-1,
WAC, WARS2, WASF2, WASHC2C, WBP1, WDCP, WDFY2, WDR1, WDR24, WDR33, WDR36, WDR4, WDR43, WDR48, WDR53, WDR54, WDR55, WDR7, WDR73, WDR75, WDR81, WDR83OS, WDR97, WSB1, WTAP,
WWOX, WWP1, XAB2, XKR9, XPNPEP3, XRCC1, XRN1, YIPF4, YJU2, YLPM1, YME1L1, YPEL5, YTHDC1, YTHDF2, YTHDF3, YWHAE, YY1, ZBBX, ZBED11, ZBED5, ZBED8L, ZBTB25, ZBTB35, ZBTB40, ZBTB49,
ZC3H10, ZC3H11A, ZC3H13, ZC3H3, ZC3H6, ZC3H8, ZCCHC4, ZCCHC9, ZCWPW1, ZER1, ZFAND2B, ZFAS1, ZFAT, ZFPL1, ZKSCAN1, ZKSCAN4, ZKSCAN5, ZMAT5, ZMPSTE24, ZMYM6, ZMYND8, ZNF134, ZNF141, ZNF143, ZNF148,
ZNF184, ZNF207, ZNF219, ZNF227, ZNF24, ZNF251, ZNF26, ZNF260, ZNF263, ZNF271P, ZNF3, ZNF335, ZNF345, ZNF350, ZNF354A, ZNF394, ZNF397, ZNF408, ZNF414, ZNF419, ZNF426, ZNF43, ZNF451, ZNF460, ZNF461,
ZNF473, ZNF484, ZNF490, ZNF517, ZNF518B, ZNF527, ZNF546, ZNF548, ZNF552, ZNF554, ZNF555, ZNF568, ZNF569, ZNF576, ZNF585B, ZNF586, ZNF594, ZNF596, ZNF598, ZNF614, ZNF616, ZNF644, ZNF646, ZNF664, ZNF675,
ZNF687, ZNF689, ZNF7, ZNF718, ZNF721, ZNF75A, ZNF763, ZNF770, ZNF773, ZNF784, ZNF789, ZNF791, ZNF793, ZNF805, ZNF827, ZNF837, ZNF839, ZNF846, ZNG1F, ZNHIT2, ZNHIT3, ZRANB2, ZSCAN12, ZSCAN16, ZSCAN25,
ZWILCH

Study: PMID:23849224
